Surgical Wound Infection
Rattus norvegicus, Rat Genome Database disease ontology annotations

Infection occurring at the site of a surgical incision.

Identifier: DOID:9002786
Synonyms: Postoperative Wound Infection; Postoperative Wound Infections; Surgical Site Infection; Surgical Site Infections; Surgical Wound Infections
Parent terms: is a Postoperative Complications; is a Wound Infection
Evidence codes: ISO sequence orthology

Genes annotated directly (1):
- Irak3 (interleukin-1 receptor-associated kinase 3): ISO PMID:28214365
